microRNA set: Usp27x
Species: Mus musculus
Database: miEAA, miRTarBase mature

microRNAs (6):
mmu-miR-466f-3p, mmu-miR-466i-3p, mmu-miR-466m-3p, mmu-miR-466o-3p, mmu-miR-362-3p, mmu-miR-329-3p
